miR-202-5p (seed UCCUAUG)
Homo sapiens, TargetScanHuman 8.0

Members: hsa-miR-202-5p UUCCUAUGCAUAUACUUCUUUG

Method: default predictions from seed matches in 3' UTRs; a lower score predicts stronger repression

Cumulative weighted context++ score -0.4 or lower (20):
PCGF2, GID8, ECHDC1, SINHCAF, MATN2, CDC123, TSPAN12, LNPK, PARM1, ASZ1, NUDCD2, LHFPL3, CDK14, LBR, TGFBR2, MMGT1, RNF11, GSKIP, SLC38A4, SRSF4

Score from -0.4 to -0.2 (59):
METRNL, PLEKHA1, KRAS, MARCHF1, DNAH17-AS1, ROCK1, HOXB2, MARCHF6, RAB29, EAF1, PARN, USP15, YTHDF2, PLEKHF2, GTF3C2, TANGO2, ARF6, C17orf75, UBE2K, TGFBR1, BCL2, SCLY, GMEB1, INSIG1, BEND6,
EIF4E3, MOB1B, HNRNPR, KYAT3, ATP5F1E, NR2F2, GK5, ACSL3, COX10, PTPN3, COIL, ZSCAN29, MED15, RNF121, TOX4, ABCD3, PAN3, SMC1A, CUEDC1, TMPRSS11D, WDR26, EIF4E, SALL2, PFN2, FAM76B,
HES5, CSAD, VANGL2, SLC6A6, PIK3CA, HOMER1, KMT2A, MARCKS, ACTN1

Score weaker than -0.2, or not scored (197):
SLC35F5, CTNND2, STAM, CCNJL, CNIH1, RASAL2, CBX5, ONECUT2, SCO1, PTEN, GRHPR, HMGA2-AS1, TET1, NAA15, SAMD4A, FOXB1, RPS6KB1, GOLGA3, KLF13, MSRB3, ATXN2, KCNC3, LSAMP, GIT2, CSF1,
ALG3, ENAH, GAN, UBXN7, ZNRF2, JAKMIP2, TRAF3, FXR1, TENM3, BICC1, CREB3L2, MTCL3, EPC1, PIK3CB, ZNF704, TUBD1, CBL, MIB1, KIAA1549, GPBP1L1, MYRF, IL1RAPL1, KMT5B, FRRS1L, FMR1,
THSD4, MSL2, ATRN, ANKRD52, PAG1, UBE2J1, NIPAL3, ZNF292, FGF2, HLF, ZMYND11, KIAA0408, HGF, OGT, DDX3X, LUZP1, YAF2, SP1, RBM18, SSBP2, NFATC3, STYX, C1GALT1, AMOT, GPR155,
CHP1, PIK3C2B, USP8, JMJD1C, DDI2, CCDC85C, PTPRG, SMARCC1, TENT5C, ARMC10, RASA1, ZFHX4, SPTBN1, MAP2K6, AHCYL1, MEIS2, KDM3A, PKP4, ALG14, COXFA4, WDR7, ERBIN, SRSF1, MED1, ESYT3,
STOX2, APPBP2, TRPV2, CD28, ASAP1, HOXC11, RNF2, SORCS1, GLYCTK, ATP6V0A2, ENTREP2, LDLRAD3, RTKN2, PSD3, XYLT1, B3GALNT2, ANP32E, SMARCD1, CPEB3, PDZD8, AGO3, ATG7, ESRP2, ZNF652, OTUD7A,
UACA, CS, IPO9, ACVR1, CBX6, CNOT2, SPRED1, SCARA3, APP, ACSL1, RBFOX2, SCN2B, TMTC4, MYO1E, RUNX1T1, FUNDC2, RGS3, ATPAF1, KLF12, DDR2, HOOK3, TMEM127, CREBBP, ZNF207, PCSK9,
KHDRBS2, MED13L, CREB1, SOX6, TARDBP, SLC49A4, TRIM33, PIAS1, PRMT8, UBN1, RAPGEF2, MSL1, TTC13, CBFA2T2, DDA1, MYO1C, SLC30A5, GOLIM4, PODXL, ABLIM1, SOCS4, ZRANB1, EPB41, USF3, AP1AR,
BICD2, LMTK2, ACVR1B, AZIN1, TET3, TMEM167A, CREBZF, PPP5C, DST, MAPK6, LRRC40, MLLT1, ZNF804B, GGA1, ACVR2A, SEC16B, PRR12, FADS1, RAB22A, MED28, RAP1A, FBXO45
